Organism: Rattus norvegicus
Source: Gene Ontology annotations
Aspect: biological process
Evidence codes: IEA electronic annotation; ISO sequence orthology

Genes annotated directly (4):
- Pink1 (PTEN induced kinase 1): acts upstream of or within, ISO
- Chrnb2 (cholinergic receptor nicotinic beta 2 subunit): acts upstream of or within, ISO
- Arrb2 (arrestin, beta 2): involved in, ISO
- Flot1 (flotillin 1): involved in, IEA; ISO

GO term: positive regulation of synaptic transmission, dopaminergic
Any process that activates, maintains or increases the frequency, rate or extent of dopaminergic synaptic transmission, the process of communication from a neuron to another neuron across a synapse using the neurotransmitter dopamine.
Identifier: GO:0032226
Synonyms: up regulation of synaptic transmission, dopaminergic; up-regulation of synaptic transmission, dopaminergic; upregulation of synaptic transmission, dopaminergic
Parent terms: is a regulation of synaptic transmission, dopaminergic; is a positive regulation of synaptic transmission
Regulates: positively regulates synaptic transmission, dopaminergic
